microRNA set: entry of bacterium into host cell (GO:0035635)
Species: Mus musculus
Database: miEAA, GO Annotations indirect mature

microRNAs (7):
- mmu-miR-1960
- mmu-miR-3473d
- mmu-miR-3473c
- mmu-miR-152-3p
- mmu-miR-674-5p
- mmu-miR-148b-3p
- mmu-miR-148a-3p
